Organism: Homo sapiens
Source: singleCellBase
Tissue: Brain

Markers, PMID 32976764 (1):
RELN

Cell type: Marginal zone_cortical layer, Brain
Papers: Electrophysiological Maturation of Cerebral Organoids Correlates with Dynamic Morphological and Cellular Development
